# autosomal recessive cutis laxa type 2B

Organism: Homo sapiens
Source: GenCC gene-disease validity submissions

Genes (1):
- PYCR1 (pyrroline-5-carboxylate reductase 1): definitive (autosomal recessive, ClinGen) PMID:16730026 PMID:19576563; strong (autosomal recessive, Genomics England PanelApp); strong (autosomal recessive, Labcorp Genetics (formerly Invitae)) PMID:19648921 PMID:23531708; supportive (autosomal recessive, Orphanet) PMID:19576563; 2 more

Identifier: MONDO:0013051
